# mc2DL

Organism: Caenorhabditis elegans
Source: Alliance of Genome Resources curated wild-type expression

Pharyngeal marginal cell

Genes expressed here (1):
- glna-1 (glutaminase): (Nematoda Life Stage, in situ reporter) PMID:11997343

Identifier: WBbt:0004298
Parent terms: is a mc2
